H4K20me1_H1
Homo sapiens, Harmonizome dataset Roadmap Epigenomics Histone Modification Site Profiles

Set type: histone modification site profile
Association: gene-histone modification site profile associations by modification of histone near gene in cell or tissue
Measurement: histone DNA-binding by ChIP-seq

Genes (591):
A4GALT, ABAT, ABHD16B, ABITRAM, ABO, ACAN, ACO2, ACOT11, ACSL1, ADAMTS9-AS2, ADARB2-AS1, ADCY4, ADCY8, ADGRB1, ADGRG5, ADIG, ADPRHL1, ADRB2, AGAP11, AGPAT4-IT1, AKAIN1, ALKBH1, AMIGO3, AMPD3, ANKMY2,
ANKRD13C, ANKRD2, ANKRD39, ANP32A-IT1, AP4S1, APBA2, AQP11, ARC, ARF5, ARHGAP1, ARHGEF38, ASGR2, ASIC2, ASMT, ATPAF2, B3GALT2, B4GALNT3, BAALC, BAG1, BANF1, BCL2L11, BCL3, BET1L, BHLHE22, BIK,
BPNT2, BSX, BZW2, C1QL4, C8orf74, C9orf153, CACNA2D3, CALCA, CALML4, CARTPT, CBX3P2, CCDC51, CCKBR, CD24, CD300A, CD38, CDC20B, CDC27, CDKN1B, CDKN2C, CDX1, CEBPZ, CERKL, CFAP141, CFAP90,
CHD1, CHD5, CHML, CHMP2A, CHRM4, CHRNA10, CHRNA7, CIB4, CLCF1, CLCNKB, CLEC2L, CLEC4G, CNGA3, CNTNAP2, COL6A2, COLGALT2, COPZ2, CORIN, CPLX1, CPLX2, CPNE4, CRACDL, CRH, CRLF1, CRLF2,
CRYBA2, CRYM, CTDSP1, CYP26B1, DBP, DCANP1, DDAH1, DDN, DGCR5, DHFR, DIABLO, DISP3, DLEC1, DLGAP1, DLK1, DLL1, DMRT1, DNASE1L2, DNER, DQX1, DRD5, DRG1, DUOX2, DUOXA1, DUOXA2,
DUSP28, DUSP9, EIF1AD, ELOF1, ELP1, ENDOU, EOMES, EPB41L5, EPHA4, ESPNL, EVA1B, EVX2, EXOC7, EXOC8, EXOSC7, EYA4, F10, FAM47E, FBLL1, FBXL22, FERD3L, FEZF1, FGF5, FGFR1OP2, FHDC1,
FIGLA, FKSG29, FLJ45079, FNDC1, FOXD2, FOXP2, FOXRED2, FRG1, FRG1BP, FSD1, FSTL3, FUT2BP, G6PD, GABBR2, GAD1, GBX2, GFM2, GFRA1, GID4, GJC2, GLI2, GLIS3, GPIHBP1, GPR101, GPR135,
GPR151, GPR6, GPR75, GPR75-ASB3, GPX1, GRID1, GRP, GSG1L, GSX2, GYS1, GZF1, H2AC8, H2BC8, H2BC9, HAPLN4, HAR1B, HASPIN, HBM, HDHD5, HES1, HES4, HHEX, HIGD1A, HIP1, HMX1,
HOXA7, HOXC12, HS6ST3, HSPB7, HTR1B, HTR5A, HYAL3, ICAM4, ID2, IGF2BP2-AS1, IL10RB, IL3, INE1, INPP5E, INS, INS-IGF2, INTS13, IQCK, ISG15, ITPRIPL2, JAG2, JCAD, KAT14, KCNE1, KCNF1,
KCNJ14, KCNK4, KCNMA1, KCNN4, KCTD1, KCTD2, KCTD6, KDM6B, KIAA1549, KIF19, KLF2, KLF4, KLLN, KRT9, LAMB1, LARP4B, LEPROTL1, LGR5, LINC00102, LINC00323, LOC100132891, LOC100133461, LOC200726, LOC392232, LOC493754,
LOC643923, LOC648987, LOXL3, LRIG2, LRP4, LRRC37B, LRRC38, LRRC8C, MAGI3, MAP3K9, MAP6, MAP7D2, MAPT, MBLAC2, MCM7, MEOX2, MERTK, METTL25B, MFSD2B, MGC12916, MGLL, MIF, MIMS1, MIR103B2, MIR10A,
MIR1229, MIR1231, MIR1234, MIR1291, MIR1470, MIR198, MIR19A, MIR19B1, MIR20A, MIR2276, MIR3125, MIR3131, MIR3196, MIR328, MIR338, MIR3671, MIR3677, MIR3684, MIR378D1, MIR4426, MIR4434, MIR4453, MIR4453HG, MIR4484, MIR449C,
MIR4648, MIR4667, MIR4695, MIR4712, MIR4721, MIR4730, MIR4742, MIR4744, MIR4781, MIR4783, MIR4792, MIR5047, MIR590, MIR626, MIR675, MIR7-1, MIR9-1HG, MIR92A1, MIRLET7A1, MIRLET7F1, MLLT3, MNX1, MOB4, MRGPRG, MRPL28,
MRPS23, MSH3, MT1JP, MT2A, MUC12, MYCL, MYF5, MYH7, MYO9A, MYORG, NAA80, NAIF1, NBPF10, NECTIN3, NEIL2, NEK10, NELFB, NELL1, NEUROD1, NEUROG2, NIM1K, NIPBL, NKD1, NKX2-6, NKX6-1,
NOS1, NPBWR1, NPBWR2, NPHS1, NPM2, NR2E1, NR4A3, NRARP, NRG2, NRG3, NSA2, NTN1, NUP210L, OC90, OCA2, ORMDL2, OSBPL6, OTP, OTX2-AS1, P4HA3, PAX1, PCCA, PCDH17, PCDH7, PCDHAC2,
PDE8B, PDGFRA, PGR, PHF5A, PHOX2B, PIANP, PIGM, PIGZ, PKD2L1, PLCB1, PLK1, PLXNC1, PMEPA1, POLR3G, POLR3K, POMK, POU3F2, PPM1L, PPM1N, PPP1R13B, PPP1R3G, PPP3CA-DT, PRELID1, PRMT8, PRPH,
PSMD13, PSTPIP2, PTEN, PTPRT, RAB24, RAB33B, RAB37, RAB3D, RAB3IP, RAET1G, RAPSN, RBM5-AS1, RBPJL, RFX4, RGCC, RILP, RINL, RNF167, RNMT, RNY5, ROBO3, ROCK1P1, RP1L1, RP9P, RSPO2,
RTF1, RTN1, RUBCNL, RUVBL2, RXRG, SAMD10, SARNP, SBSN, SCARB2, SCARNA6, SCARNA9L, SCGB2B3P, SCLY, SCN8A, SCUBE2, SEBOX, SEC14L5, SEMA6D, SERTAD3, SHH, SHQ1, SIGIRR, SIM2, SIX6, SLC27A2,
SLC29A4, SLC30A3, SLC35A5, SLC40A1, SLC6A19, SLC6A20, SLC6A5, SLC7A14, SLC7A2, SMOC1, SNORA17B, SNORA2C, SNORA31, SNORA33, SNORA37, SNORA3A, SNORA3B, SNORA4, SNORA55, SNORA5A, SNORA5C, SNORA60, SNORA62, SNORA65, SNORA70D,
SNORA74A, SNORA75, SNORA7B, SNORD10, SNORD100, SNORD11, SNORD117, SNORD15B, SNORD18C, SNORD1B, SNORD21, SNORD31, SNORD38A, SNORD44, SNORD47, SNORD4B, SNORD54, SNORD56, SNORD57, SNORD58C, SNORD59B, SNORD67, SNORD69, SNORD73A, SNORD77,
SNORD78, SNORD80, SNORD82, SNORD83A, SNORD87, SNORD88A, SNORD88B, SNORD88C, SNORD91A, SNORD96A, SNORD97, SNORD99, SNRNP25, SOAT2, SOBP, SOCS1, SOD2, SPACA4, SPON1, SPRTN, SST, ST20-AS1, ST6GALNAC2, STOX2, STRIP2,
SUGT1, SYNC, SYNPR, TAL1, TAS2R3, TAS2R30, TBX4, TBXT, TFAP2C, TFAP2D, THEM5, THOP1, TLCD1, TLX3, TMA7, TMED2, TMEFF2, TMEM150A, TMEM200C, TMEM204, TMEM278, TMEM53, TMEM59, TP53INP1, TRHDE,
TRIM66, TSHZ1, TSPAN11, TSSK3, TTC9B, TTI2, TTLL11, TUBB2B, TUBB6, TYMS, UBA52, UBE2C, UBXN10, USP21, USP42, UTS2B, VDR, VGF, VIPR2, VMP1, VPREB1, VPS39, WIZ, WLS, XKR4,
XKR7, XKR8, ZBTB18, ZBTB43, ZC3HAV1L, ZDHHC3, ZFHX4, ZFR2, ZNF211, ZNF320, ZNF343, ZNF433, ZNF576, ZNF584, ZNF609, ZZZ3
